# posterior polymorphous corneal dystrophy 4

Organism: Xenopus tropicalis
Source: Alliance of Genome Resources disease annotations
Evidence codes: IEA electronic annotation

A posterior polymorphous corneal dystrophy that is characterized by an irregular posterior corneal surface with occasional opacities of variable size and shape and that has material basis in heterozygous mutation in the GRHL2 gene on chromosome 8q22.

Associated genes (1):
- grhl2 (grainyhead like transcription factor 2): implicated via orthology, IEA based on GRHL2 (Hsa)

Identifier: DOID:0080669
Synonyms: PPCD4
Parent terms: is a autosomal dominant disease; is a posterior polymorphous corneal dystrophy
